microRNA set: Pde4c
Species: Mus musculus
Database: miEAA, miRTarBase mature

microRNAs (15):
- mmu-miR-10a-5p
- mmu-miR-10b-5p
- mmu-miR-1195
- mmu-miR-1199-5p
- mmu-miR-1954
- mmu-miR-298-5p
- mmu-miR-3089-5p
- mmu-miR-363-5p
- mmu-miR-5106
- mmu-miR-665-3p
- mmu-miR-706
- mmu-miR-709
- mmu-miR-759
- mmu-miR-804
- mmu-miR-876-5p
